microRNA set: mRNA transport (GO:0051028)
Species: Mus musculus
Database: miEAA, GO Annotations indirect mature

microRNAs (65):
- mmu-miR-5125
- mmu-miR-1b-5p
- mmu-miR-206-3p
- mmu-miR-17-5p
- mmu-miR-466a-3p
- mmu-miR-363-3p
- mmu-miR-466m-3p
- mmu-miR-466p-3p
- mmu-miR-466e-5p
- mmu-miR-340-5p
- mmu-miR-32-5p
- mmu-miR-150-5p
- mmu-miR-149-5p
- mmu-miR-1a-3p
- mmu-miR-466p-5p
- mmu-miR-181a-5p
- mmu-miR-25-3p
- mmu-miR-1198-5p
- mmu-miR-466a-5p
- mmu-miR-1187
- mmu-miR-511-3p
- mmu-miR-325-3p
- mmu-miR-1931
- mmu-miR-92a-3p
- mmu-miR-466f-3p
- mmu-miR-338-3p
- mmu-miR-29a-3p
- mmu-miR-883a-5p
- mmu-miR-743a-3p
- mmu-miR-669f-3p
- mmu-miR-3069-5p
- mmu-miR-5134-5p
- mmu-miR-367-3p
- mmu-miR-466i-5p
- mmu-miR-466k
- mmu-miR-136-5p
- mmu-miR-184-3p
- mmu-miR-466c-3p
- mmu-miR-466e-3p
- mmu-miR-466l-3p
- mmu-miR-34b-5p
- mmu-miR-9-5p
- mmu-miR-466d-5p
- mmu-miR-324-3p
- mmu-miR-466o-3p
- mmu-miR-743b-3p
- mmu-miR-30e-5p
- mmu-miR-301b-3p
- mmu-miR-124-3p
- mmu-miR-466b-3p
- mmu-miR-297b-3p
- mmu-miR-7b-5p
- mmu-miR-467g
- mmu-miR-425-5p
- mmu-miR-3572-3p
- mmu-miR-1943-5p
- mmu-miR-466l-5p
- mmu-miR-5107-5p
- mmu-miR-679-3p
- mmu-let-7b-5p
- mmu-miR-92b-3p
- mmu-miR-186-5p
- mmu-miR-466d-3p
- mmu-miR-132-3p
- mmu-miR-466n-5p
